Transcription factor: FOXI3 (forkhead box I3)
Species: Homo sapiens
Database: ChEA3 tissue library, circulatory
Content: genes co-expressed with the factor in samples of this tissue

Co-expressed genes (300):
RP11-820K3.3, FFAR1, AL049794.1, A1CF, RP13-198D9.4, KLF3P1, AL132640.1, FCF1P7, ILDR1, RP11-190C22.1, CTD-2006C1.13, TRAJ32, TERB1, FOXH1, RPL17P11, HIGD1AP14, OR4F13P, SMIM35, AC009362.2, CLPS, RP3-477M7.5, FRMD8P1, HIGD1AP3, FCGR1CP, SRRM1P3,
RPSAP73, RPL21P122, C1DP4, TMPRSS11CP, TRAJ4, SUGT1P2, EFCAB14P1, RP11-156G14.6, RPL37P1, ZAR1L, CYCSP1, TMPRSS11A, LAIR2, MTCO2P33, RP11-790I12.6, RP11-589N15.1, EIF1P1, RPL21P24, CNBD2, TRAV5, NDUFB9P1, RP11-14K2.1, RP11-704M14.2, GARIN4, RP11-102M11.1,
CYCSP30, SETP7, MYBPC2, PTP4A1P5, RP11-618I10.3, RP11-63A23.2, HMGN2P9, RPS29P12, SULT6B1, RPL39P28, NCF1B, CYCSP43, RASAL1, CTD-2057J6.2, CCL8, NDUFS5P3, GS1-115M3.4, RP11-829H16.1, OR10AA1P, H2BC2P, RP11-164O23.5, SMIM11P1, TMPOP1, FAM178B, RP11-791G16.5,
CYCSP44, RP11-622A1.1, RP11-158I9.1, TPSD1, CTD-2200P10.3, EMX1, C1GALT1P1, ATP5MKP1, RPL30P11, LAMTOR3P2, RP11-834C11.12, NEURL1, MRPL40P1, ITIH4, AC074338.4, CTD-2647E9.1, RPL35P6, EIF4E2P2, RP11-178C3.1, RPL31P9, CTD-2309H9.4, SSX5, AOC1, AC004920.2, DPPA5P1,
AC007325.1, RP11-68I18.2, KLF2P1, RP6-22P16.1, GOLGA8F, RP11-561N12.2, TTLL10, GPR55, RPL31P7, RP11-1217F2.1, RPL37P10, RP11-174N3.4, AGGF1P6, PAEP, RPS19P3, CTD-2353N24.1, RPS19P1, RPL37P2, LGALS7B, GPR19, RP5-1174J21.1, GFI1, BAAT, FADS2B, RP11-402P6.6,
RP11-331H13.1, RPS15AP18, AC007679.4, HMGB3P18, HIGD1AP12, SDR42E2, RP11-141C7.5, CTC-398G3.1, RPL23AP38, RP1-273G13.2, C1DP3, AC025750.5, FOXE1, RP11-420K14.1, MRPS18CP4, AC006042.8, ZNF569, GOLGA8G, RP11-3K24.2, GZMA, GPATCH11P1, RP11-366M4.17, ASGR2, CRLF2, NRN1L,
CPA3, CEACAM4, SKAP1, SLC39A5, ARL6IP1P2, RPL18AP15, RP4-799P18.5, KLRC1, RNF43, RP11-446P9.1, HMGN2P34, C1DP2, ZNF735, ELOCP33, TRBJ2-1, CICP12, SH3GL3, TMEM114, CTD-3066C23.1, AGGF1P9, C19orf38, RP5-882O7.1, RP4-814D15.2, XTBD1P2, CHN2,
BARX1, OR2T11, RPL13AP, CLNK, NDUFB4P12, MTCO3P8, RP11-709A23.2, RP11-268I9.4, CTD-2509G16.1, FUT3, RP11-388B24.4, CYCSP28, RP11-457M11.6, AC092651.1, RPS15AP1, RP11-214O14.1, FAM133CP, SNTN, RPS26P43, CTC-470C15.1, TCHH, RPS20P1, RPL31P12, FAM238A, AL353662.1,
RP13-444K19.1, ZNF17, EIF3KP3, RPL39P33, CTXND1, GPR42, CST5, LYSMD2, ZNF157, RPL31P28, DIRC3, POLR3GP1, RP5-875O13.6, TRAJ50, DGKB, RP11-366M4.15, AC068044.1, CTD-2299I21.1, SNRPEP5, AF241726.2, AL355480.4, PVRIG, RPS15AP17, BIK, HCG4P11,
RP11-480N24.4, WNT10A, ZNF679, MIA, RP11-1094M14.7, HMGN2P24, RP5-1118D24.2, RP11-410C4.1, HMGB1P19, RP11-10F11.4, AC093142.2, RP11-78H18.2, CYB5AP4, RPL34P18, RP5-1099D15.1, FAT2, AC108059.2, MIOX, IFITM8P, MS4A2, RPL23AP16, RP11-159F24.2, RP11-271C24.3, SYCP2, H3P36,
UBE2V1P3, ASZ1, PNRC2P1, FCGR1A, RP11-741G21.1, AC007389.2, AURKAP1, MORF4L1P5, AC098831.4, TMSB4XP2, MAGEB10, RPS27P20, ELOCP29, CXCR6, KRT42P, RP5-828K20.1, RP11-114G11.3, ZDHHC11B, FASLG, CYP21A2, RP11-302F12.4, WNT10B, AC010980.2, TRGV4, EXD1,
SLC18A2, AC007906.1, CALM1P2, EIF1P6, LINC03040, RP11-142L4.2, RP11-147I3.1, NEU4, PCDHB15, IL2, RP3-370M22.8, ZSCAN10, BNIP3P1, IGHVII-23-1, RGS2, AC133965.1, TEKT3, MARK2P4, RP11-76H14.2, CIRSR, SYTL3, NDUFB9P2, FBXW10, RPL23AP19, TMPRSS3
